Organism: Homo sapiens
Source: Harmonizome dataset HuBMAP ASCT+B Annotations
Set type: cell type
Association: gene-cell type associations from curated genetic association studies
Measurement: association by various assays and literature curation

Genes (11):
DYNLRB2, ELF3, EPCAM, RSPH1, CDHR4, FXYD3, TSPAN1, FOXJ1, CDH1, CDHR3, TUBB4B

Gene set: Trachea_CT1_ciliated columnar cell of tracheobronchial tree
Link: http://purl.obolibrary.org/obo/CL_0002145
